Fungal Scytalone dehydratase (Fung SDH1)
Therapeutic Target Database, literature-reported target

Gene: Fung SDH1
Synonyms: SDH1
Class: Alpha-carbonic anhydrase
EC number: EC 4.2.1.94
Function: Catalyzes two steps in melanin biosynthesis. From scytalone they are two dehydration steps and one reduction step to yield melanin.

Drugs by highest clinical status
Investigative: (3-Phenyl-propyl)-quinazolin-4-yl-amine (inhibitor); Isoquinolin-1-yl-(3-phenyl-propyl)-amine (inhibitor); Carpropamid (inhibitor); 2-Hydroxy-N-(3-phenyl-propyl)-benzamide (inhibitor); 5-Fluoro-2-hydroxy-N-isopropyl-benzamide (inhibitor)
